Organism: Mus musculus
Source: miEAA, GO Annotations indirect mature

microRNAs (34):
- mmu-miR-5101
- mmu-miR-344d-3p
- mmu-miR-223-3p
- mmu-miR-377-3p
- mmu-miR-466f-3p
- mmu-miR-3108-5p
- mmu-miR-17-5p
- mmu-miR-466q
- mmu-miR-295-5p
- mmu-miR-344e-3p
- mmu-miR-466l-3p
- mmu-miR-1192
- mmu-miR-7a-5p
- mmu-miR-27b-3p
- mmu-miR-20b-5p
- mmu-miR-20a-5p
- mmu-miR-363-3p
- mmu-miR-106b-5p
- mmu-miR-1a-3p
- mmu-miR-329-3p
- mmu-miR-362-3p
- mmu-let-7a-5p
- mmu-miR-495-3p
- mmu-miR-26a-5p
- mmu-miR-410-3p
- mmu-miR-196a-5p
- mmu-miR-294-5p
- mmu-miR-327
- mmu-miR-758-3p
- mmu-miR-291a-3p
- mmu-miR-106a-5p
- mmu-miR-24-3p
- mmu-miR-93-5p
- mmu-miR-33-5p

microRNA set: minor groove of adenine-thymine-rich DNA binding (GO:0003680)
